Organism: Homo sapiens
Source: Harmonizome dataset GO Biological Process Annotations 2025
Set type: biological process
Association: gene-biological process associations from curated gene annotations
Measurement: association by literature curation

Genes (12):
- C1D (C1D nuclear receptor corepressor)
- SURF4 (surfeit 4)
- NR1H2 (nuclear receptor subfamily 1 group H member 2)
- REPIN1 (replication initiator 1)
- PPARA (peroxisome proliferator activated receptor alpha)
- PRKN (parkin RBR E3 ubiquitin protein ligase)
- DISP3 (dispatched RND transporter family member 3)
- SAR1B (secretion associated Ras related GTPase 1B)
- NR1H3 (nuclear receptor subfamily 1 group H member 3)
- TMEM97 (transmembrane protein 97)
- ITGB3 (integrin subunit beta 3)
- ITGAV (integrin subunit alpha V)

Set: regulation of lipid transport
Any process that modulates the frequency, rate or extent of the directed movement of lipids into, out of or within a cell, or between cells, by means of some agent such as a transporter or pore. (Gene Ontology, GO_0032368)
Link: http://amigo.geneontology.org/amigo/term/GO:0032368
